# hsa-miR-3591-3p

Organism: Homo sapiens
Source: Harmonizome dataset TargetScan Predicted Nonconserved microRNA Targets
Set type: microRNA
Association: target gene-microRNA associations predicted using nonconserved miRNA seed sequences
Measurement: association by computational motif search

Genes (328):
CYP3A5, DOCK10, CASP7, TFG, CAMLG, AGGF1, FREM3, TOPORS, C20orf202, TBC1D24, RINT1, TMA16, UBA3, PNPLA8, DNAJC15, RNF128, CCR6, FOXR2, ZNF302, PHYHD1, OR10W1, SLC35B3, YIPF4, FPR2, CDADC1,
RRAGB, CCDC32, OARD1, USP45, CCSER1, C9orf72, LOX, PPP1R2, CCDC117, CCDC184, LRRC17, AGTR1, STAMBPL1, DNAJB4, ZFP42, C1GALT1, RIPK1, RNF217, FTO, PRC1, SCYL2, ANGPTL7, ABRA, HS2ST1, MAGEB18,
PDZRN4, ZNF326, POLR2M, HAL, C5AR1, PKD1, TSNAX, XRN1, CTDSPL, OOSP2, FBP1, TAX1BP1, PPP1CC, NEK7, GCOM1, TSHZ1, NT5C1B, STAU2, FERRY3, STX17, COBL, E2F7, SIRPB1, IL22RA2, PCDHGA8,
VPS13C, ACAD11, JRK, MSS51, GALNT15, SHPRH, APP, FAM241A, ADIPOQ, POFUT2, SEMA3E, PPFIBP1, PARD3B, UNC5C, COP1, PIK3IP1, SARAF, GRIA4, NIPA1, POLR3A, ASCC3, BMP10, ST6GALNAC5, ANO5, LITAF,
TPM3, USP4, PHF8, SNAPC5, USP7, ST6GAL2, GSE1, SLC35G1, CNTNAP4, BCL10, RSL1D1, PLXNA4, MAL, LYSMD2, SEH1L, STRAP, SOS2, IGFBP4, MTMR11, TBC1D12, CLLU1, PWWP3B, BLZF1, WNK1, CACNB1,
SEZ6, RAP2A, CCDC85A, PLS3, MAGEC1, PARD3, MAPK1, GDAP2, ZDHHC23, CHST3, TXNRD1, KIAA1191, F3, PHF5A, VMA12, LRP11, WDR47, TUBB1, B3GNT7, TMTC2, RABL2B, RAD1, ADTRP, GPLD1, PCM1,
OCIAD1, PREP, ZNF764, SPIN3, PAGR1, KCTD8, UBR2, AKIRIN2, DUT, WDR33, FAM219B, MPC2, EML4, AICDA, SLC26A4, LYPD1, SLC25A32, STIM2, BIRC3, SLC11A2, TRIM32, ECM2, HSPA14, PXMP4, OTUD3,
CDC37L1, GNA14, NFATC3, RABL2A, TAB2, TTC21B, LIN28B, CAMSAP2, FANCE, FBXO15, FAM76A, PABIR2, CDH23, SYNPO2, SRSF7, CTNNA3, RHOB, GINS1, LCLAT1, TM4SF18, DENND11, PCGF2, CR2, MYOZ3, POLB,
ADCK1, WWC2, MYOZ2, PLPP5, DUXA, TPD52L3, KCNA7, GPR146, ZBTB49, RIPOR3, VIP, ME2, DHRSX, ADH5, C2CD4A, RBBP4, GRSF1, AHCYL1, SLC39A8, ELOVL4, OLFM3, CANX, ICE2, SLC9A4, YPEL5,
POLD3, TMLHE, USP44, SLFN13, GNB4, VHL, BECN1, GTPBP8, IGFL1, MSANTD3-TMEFF1, OCRL, TBC1D4, DIO2, RIMS2, ZFP30, CGGBP1, NSG1, SLC19A2, TMEFF1, TRAPPC4, MYLK4, FFAR4, POU4F2, ZFAND3, PRMT6,
PCYOX1, PPP3CA, SAMD8, PENK, ENDOV, MATCAP2, AR, PRRC1, ADCY9, NEDD4, DYNC1LI2, APOBEC2, LHFPL1, GPM6A, PDIK1L, BMAL1, PM20D2, DUSP18, OTUD4, LSM4, B4GALT1, ISCU, DEPDC1B, DIRAS1, ATG10,
GNAT1, GCSH, ERAS, CDK15, HAVCR2, TRHDE, HUWE1, ZNF484, EFR3A, STK38L, TRAM1, EBAG9, LIN54, CDCA4, SNX16, PDK1, RPAIN, SP1, SLC4A8, RIPPLY1, PDIA4, CBLB, FEZF1, MAP2K3, BCLAF1,
H2AZ2, EPB41L5, RNF14, PHF20L1, SLC43A3, GRHL1, AKAP17A, ALCAM, KLHL7, MED28, NCOA3, RGS2, CD46, ZNF200, NT5C1B-RDH14, USP33, EGF, DEK, MIB1, RDH14, PRPF38B, ITGA6, SIRT1, ASB8, HRH4,
HSD17B11, TPP2, SEC16A

Link: http://www.targetscan.org/cgi-bin/targetscan/vert_70/targetscan.cgi?mirg=hsa-miR-3591-3p
